cuticle development
Canis lupus familiaris, Gene Ontology annotations

The chemical reactions and pathways resulting in the formation of a cuticle, the outer layer of some animals and plants, which acts to prevent water loss.

Identifier: GO:0042335
Synonyms: cuticle anabolism; cuticle biosynthesis; cuticle biosynthetic process; cuticle formation; cuticle synthesis
Parent terms: is a anatomical structure development; part of multicellular organism development
Aspect: biological process
Evidence codes: IEA electronic annotation; ISS sequence or structural similarity

Genes annotated directly (1):
- DUOX1 (dual oxidase 1): involved in, ISS; IEA
